abnormal protein localization to cortical microtubule cytoskeleton during vegetative growth
Schizosaccharomyces pombe, PomBase single-locus phenotype annotations

A cell phenotype observed in the vegetative growth phase of the life cycle in which the localization of a protein to the cortical microtubule cytoskeleton is abnormal.

Identifier: FYPO:0000935
Synonyms: abnormal protein localisation to cortical microtubule cytoskeleton during vegetative growth
Parent terms: is a abnormal protein localization during vegetative growth; is a abnormal protein localization to cortical microtubule cytoskeleton
Child terms with annotated genes: decreased protein localization to cortical microtubule cytoskeleton during vegetative growth (2); abolished protein localization to cortical microtubule cytoskeleton during mitotic interphase (1); decreased protein localization to eMTOC during vegetative growth (1)

Genes whose perturbation gives this phenotype (1):
- rsp1 (random septum position protein, DNAJ domain protein Rsp1): rsp1+ (wild_type, Overexpression, microscopy) PMID:30427751

Further genes annotated to more specific terms (4):
- mal3 (microtubule-binding protein Mal3)
- ssm4 (dynactin microtubule-binding subunit, p150-Glued Ssm4)
- alp4 (gamma tubulin complex GCP2 subunit Alp4)
- klp6 (kinesin-8 family plus-end directed microtubule motor Klp6)
